Progenitor cell, Aorta
Mus musculus, CellMarker 2.0

Cell Ontology: CL:0011026
Papers: Different Roles of Stem/Progenitor Cells in Vascular Remodeling. Antioxidants & redox signaling 2020 (PMID 33107320)
Tissue: Aorta
Condition: normal

Marker genes (1):
- Cd34 (CD34 antigen): review (PMID 33107320)
